Organism: Homo sapiens
Source: Harmonizome dataset CCLE Cell Line Proteomics
Set type: cell line
Association: gene-cell line associations by differential expression of genes across cell lines
Measurement: protein expression by mass spectrometry

Genes (331):
C5orf24, TNRC6A, MAD2L1BP, HMCN1, STARD3NL, NFATC3, ABCC10, RAB38, MAPK14, CEP135, CDCA3, CEP192, ATG14, GLIPR2, RNF146, MIDEAS, GPX8, THAP4, HSD11B2, WDR13, PPFIBP1, CTAGE15, SLC31A1, CRACD, ARID4B,
DCHS2, MRGBP, FLYWCH1, HDHD2, RNF121, MMP2, VMP1, DDX50, SNRPF, USP48, SET, NDUFB9, GOLGA2, DNAJB6, RAB9B, BRI3BP, HDHD5, PICALM, MAK16, RANBP2, CHTF8, CCT5, KDELR1, NEK6, CISD3,
MAGEA10, FUNDC2, CD63, ILF3, TRAFD1, SYF2, TUFT1, NUBP2, PSMC3, CALR, PHB1, FNDC3B, IGSF8, BCL9L, THOP1, PTCD2, MT1L, OSBPL1A, WDR20, SPAG1, PTPN13, SUV39H2, WWC3, PLAAT3, SEMA4B,
BAZ2B, DECR1, SPINT1, VDAC1, DPYSL2, ARF4, TRPV2, ATXN3, HBS1L, MRPS14, MED13, PIGN, PCGF6, XRCC5, SEC16A, NDUFS7, ALDH9A1, POLE4, CEP78, KAT6B, NOSTRIN, PAK1IP1, NAA38, TFG, MIOS,
SRP72, FUBP1, RBAK, LIX1L, HES1, NAXD, EXOC5, SGSH, NHERF2, PLXNB2, COL4A1, NMRAL1, CBLL1, HYOU1, MTR, ZMYM1, ARL15, MSTO1, CACTIN, EVL, TUBB3, ADGRA3, UNC119, RIDA, CORO1C,
SMUG1, KTN1, TMED9, TXNDC11, MTFMT, SIGMAR1, DOCK10, KIAA1217, NHS, TBC1D4, GSPT2, ASXL3, SUMO2, RAB5B, GMDS, MYO1C, DIS3L, PCLAF, ZC3H12C, UVSSA, TVP23C, DEGS1, CUEDC2, RDH14, NFATC1,
LENG8, PGPEP1, DNMT1, SCAMP2, BUD23, TSNAX, MTRES1, AFG3L2, SF3A1, FAIM, TRAPPC6A, MYBBP1A, MOXD1, PCGF5, FBXO11, TESC, ATRAID, PRICKLE4, HMGA1, MON1B, CT45A1, MTARC2, BAZ2A, NCOR2, CERS4,
AP1B1, DBN1, FUBP3, ACTR5, MMGT1, ITGBL1, GTF3A, FABP6, HLA-DRB1, ORC2, BCLAF1, IER3IP1, ALG13, HTATIP2, PYCR1, LYAR, MYO5C, CCDC186, XPO1, EXTL3, DDX11, USP36, SLC35C1, CAPZB, CD36,
HSD17B4, SLC3A2, DDX5, MAP2K2, VPS29, KBTBD11, ITGA2B, PHLDB3, CRYZ, UPF2, ZC3HAV1L, MKLN1, NDFIP1, MTREX, NOL6, ZNF148, CHAC2, ZNF407, TFRC, LPIN2, MCUB, CENPV, KSR1, RPL11, SIL1,
GRPEL2, RNF170, ZEB2, CCDC9, MRPS7, BCAT2, PALM, ABHD11, NOTCH1, STRN4, LIFR, KIFC3, MTRFR, ITCH, PGAM1, SOD1, TNFRSF10A, NOL9, MMAA, KIF22, MINDY1, GATD1, ACBD5, TMEM109, FGFRL1,
ZC2HC1A, SAMD4B, SUCLG1, RPL23A, ISCU, TLR3, HSD17B7, TMEM192, HACD2, NUP155, POTEF, CYRIA, SUSD2, POM121, RBPJ, PEX6, TAF6, C10orf88, TUBB2A, ZHX1, PJA2, PI4K2A, PRRC2B, LCLAT1, PANX1,
NOL3, ATAT1, NUCKS1, GMPS, ANXA4, HOMEZ, ADGRG1, PLEKHA5, WDR47, PIBF1, EEF1AKMT2, INCENP, GNS, POLR2G, PPIE, RAB3B, FLOT1, FOXO3, RBM4, IGF2BP3, SIX5, ECHS1, INO80E, INPP1, TRA2A,
CCDC137, EFTUD2, JUN, FIBP, IRAG2, SYNJ2BP, SMC1A, HECTD1, FEM1B, NAMPT, SCN11A, STK39, STARD9, CCDC88B, QKI, PHF20L1, RMDN2, LAD1, OTUD5, RNF31, BCL2L13, PHAX, ISG20L2, KAT6A, TRIM38,
SMNDC1, RHOD, DCPS, EXOSC9, NDUFS8, PREP

Gene set: HEPG2_LIVER
Hepatoblastoma cell line (Cancer Cell Line Encyclopedia)
Link: https://depmap.org/portal/cell_line/HEPG2_LIVER
